# peptic ulcer disease

Organism: Danio rerio
Source: Alliance of Genome Resources disease annotations
Evidence codes: IEA electronic annotation

Ulcer that occurs in the regions of the GASTROINTESTINAL TRACT which come into contact with GASTRIC JUICE containing PEPSIN and GASTRIC ACID. It occurs when there are defects in the MUCOSA barrier. The common forms of peptic ulcers are associated with HELICOBACTER PYLORI and the consumption of nonsteroidal anti-inflammatory drugs (NSAIDS).

Associated genes (11):
- cnr1 (cannabinoid receptor 1): implicated via orthology, IEA based on Cnr1 (Rno)
- cyp2y3 (cytochrome P450, family 2, subfamily Y, polypeptide 3): implicated via orthology, IEA based on CYP2C19 (Hsa)
- gsr (glutathione-disulfide reductase): marker via orthology, IEA based on Gsr (Rno)
- hmox1a (heme oxygenase 1a): implicated via orthology, IEA based on Hmox1 (Rno)
- mhc2d8.45b1 (major histocompatibility complex class II d8.45b1): implicated via orthology, IEA based on HLA-DRB1 (Hsa)
- mhc2dab (major histocompatibility complex class II DAB gene): implicated via orthology, IEA based on HLA-DRB1 (Hsa)
- mhc2dbb (major histocompatibility complex class II DBB gene): implicated via orthology, IEA based on HLA-DRB1 (Hsa)
- mhc2dcb (major histocompatibility complex class II DCB gene): implicated via orthology, IEA based on HLA-DRB1 (Hsa)
- mhc2dgb (major histocompatibility complex class II DGB gene): implicated via orthology, IEA based on HLA-DRB1 (Hsa)
- si:zfos-411a11.2 (si:zfos-411a11.2): implicated via orthology, IEA based on CYP2C19 (Hsa)
- zgc:56585 (zgc:56585): marker via orthology, IEA based on Hpgd (Rno)

Further genes annotated to more specific terms (72):
aco1, ada, agt, angpt1, angpt2a, avp, bada, badb, bcl2a, bcl2l1, bmp4, casp3a, casp3b, cat, ccl35.1, ccl35.2, cftr, cldn28, cldn30, cldn3c, cldn3d, cldna, cldnb, cldnd, cldne,
cldng, col18a1a, col18a1b, egf, egfra, f11r.1, f11r.2, f13a1b, fas, faslg, fgf2, fosaa, fosab, foxo4, hrh3, igf1ra, igf1rb, mapk1, mapk3, mmp13b, mmp2, mmp30, mmp9, oxt, oxtra,
oxtrb, psmb9a, ptger1a, ptger1b, ptger1c, ptges, ptgs2a, ptgs2b, slc11a2, sst1.1, stat3, tek, tfr1a, tfr1b, tjp1a, tjp1b, tnfa, trpv1, vdra, vdrb, vegfaa, vegfab

Identifier: DOID:750
Synonyms: acute peptic ulcer with hemorrhage; acute peptic ulcer with hemorrhage and perforation; acute peptic ulcer without hemorrhage and without perforation; gastroduodenal ulcer; gastroduodenal ulcers; marginal ulcer
Parent terms: is a duodenum disease; is a stomach disease; is a Ulcer
Child terms with annotated genes: Zollinger-Ellison syndrome (3); gastric ulcer (40); peptic esophagitis (22); duodenal ulcer (8)
